Kinase: RET (ret proto-oncogene)
Organism: Homo sapiens
Source: KEA3, PhosD.All library
Content: substrates predicted by PhosD

Predicted substrates (407):
FYN, NFE2L2, CEBPB, IKBKB, CILK1, PAX2, PRKN, STAT5A, SH2B3, PLD2, INSR, DNM2, CUL1, ZAP70, GSK3B, EEF2K, SOCS7, PHLPP1, PKN2, MKNK1, CAPN2, NFATC1, CSNK2A2, SRPK1, TLN1,
JDP2, LRRK2, BCR, WAS, PKMYT1, CREB1, PTPN6, STK3, ETS2, PAK6, CUL2, PRKD1, CAMK2A, RUNX1T1, LYN, ITCH, INPP5D, SPIB, TDRD1, DAPK1, RET, LTK, ATF2, SUMO1, MKNK2,
MAPK9, SRI, MAPK14, STAT5B, FOS, RASA1, KDR, TP53, MAP2K4, STAP2, CLK2, MAPK12, ALK, TP73, SHB, PKN1, HNRNPK, SH3RF1, SH2B2, JUNB, RUNX2, NFKB1, NFATC2, MAP2K7, MAP3K5,
ARHGEF11, BTK, SRC, KHDRBS3, CHUK, CREB3, PLCG2, NFATC4, CRK, UBL4A, PAK2, NCK1, FUBP1, ASAP1, DAB1, NEK6, SH3KBP1, VAV3, ILK, CHN2, CSNK2A1, TNS3, MAPK8, ATF4, FGR,
PHLPP2, METAP2, FGFR4, APPL1, RPS6KB2, TNIK, RAD23B, CUL5, SUMO3, TOLLIP, FGFR3, FES, RGS7, RELA, NLK, MAPK8IP2, PTK2B, CTTN, BLNK, FER, NTRK2, PAK1, MAP3K11, FRS2, CREBZF,
UBD, DNM1, DAPP1, MTOR, PAX5, PA2G4, MAP3K8, FLT4, LRRK1, PLCB1, SUMO2, DOK4, KSR1, CAMKK2, SPI1, FGD1, PTK2, BMX, EPHA5, FGFR2, GTF2H1, NEK2, MAPK3, CBL, CRKL,
BRAF, EPHB2, PLCB2, DAPK2, MAP3K7, MARK2, SUMO4, ERBB3, ARHGEF3, DOK3, MAPK8IP1, DOCK1, CUL3, SOS2, MAP2K2, AKT1, BATF3, SH3PXD2A, GRAP, DAG1, ELK4, CDK2, NFE2, CAPN1, CSK,
ABL1, RPS6KA3, MAP3K2, PREX1, GRB10, DDIT3, PHC2, ARHGAP9, JUN, KIT, TNKS2, AGAP2, SGK2, CAMK2B, DAB2, MAFB, TFCP2, RPS6KA5, STK4, TNK1, NOXA1, SMURF1, MAPK7, RPS6KA2, MET,
JAK1, CCAR1, YES1, CUL4B, DAB2IP, CDK9, ATM, PTPN11, EPHA3, CD2AP, MAP3K4, REL, SH2D3C, ARHGAP26, TRPM7, TJP1, EIF3A, GAB1, MAPK10, EGFR, IGF1R, RPS6KC1, SOS1, AKT3, STAT6,
SRMS, PPFIA4, PRMT2, FOXO4, TBC1D4, PRKACA, MAP2K1, PLK3, QKI, ERBB2, CBLC, PCBP1, COPS2, SGK3, RIN3, ARHGAP32, ENAH, STAT4, ARHGEF5, ITSN2, RYR1, STK39, PCBP2, MYLK, WASL,
HSF4, CAMKK1, ASAP2, FOXO3, ABL2, ABI1, PRKCD, PRKDC, SORBS2, PACSIN3, RPS6KA1, SHANK2, SF1, MAPK11, CIB1, LIMK1, PIK3CA, MAPKAPK5, APBB1, GRAP2, MAP4K1, PRKCQ, STAT2, MAPKAPK3, ARHGEF7,
TRIP10, SH2D2A, CHEK1, CBFA2T3, ECT2, JAK2, ETS1, DDR1, CEBPA, PLA2G4A, LCP2, AXL, GRB2, ATF3, SMARCC1, IRAK1, SH2D1A, CEBPE, PLD1, TNK2, KSR2, DOK6, FLT1, SPTBN1, SBK1,
KDM1A, RPS6KA4, PDPK1, BMPR2, EZR, TGFBR1, ATF7, STAT1, TP63, IRS2, GAB2, KHSRP, KHDRBS2, ERF, GSK3A, ARHGEF6, GRB7, ATF6, TRIB3, NEDD8, PRKCI, SHC1, ELK1, DOK1, RPS6KB1,
MAP3K1, HSF1, HCK, ITK, MAP2K3, JAK3, RPA2, PIK3R1, FOXO1, PLCG1, MAP3K3, FGFR1, EIF2AK2, GTF2F2, SH3GL3, SHANK3, NF2, VAV1, STAT3, IRS1, NTRK1, IRF3, BATF, REPS1, MST1R,
MAFA, PRKCB, EFS, MAPKAPK2, ARHGEF2, MAPK1, DOK2, DYRK1B, CBLB, MAP3K10, DOK5, AMPH, SGK1, AURKA, CEBPG, LCK, SBF1, NEDD9, NFE2L1, EPHA2, FAU, VRK2, JUND, SMARCC2, BIN1,
ISG15, PDGFRB, SORBS3, TEC, SHC3, CEP120, PRKCZ, DAPK3, RYK, EPS8L2, FOSL1, WNK4, NEB, NFAT5, NFATC3, RUNX1, PDGFRA, SOCS2, MAP3K13, PRKCE, RAF1, PNO1, CBFA2T2, ELK3, SH3BP2,
CAPNS1, SYK, BCAR1, MAP2K6, NTRK3, NCK2, KHDRBS1
